mitotic DNA replication preinitiation complex assembly
Candida dubliniensis CD36, Gene Ontology annotations

Any DNA replication preinitiation complex assembly that is involved in mitotic cell cycle.

Identifier: GO:1902977
Synonyms: DNA replication preinitiation complex formation involved in mitotic cell cycle; pre-IC complex assembly involved in mitotic cell cycle
Parent terms: is a DNA replication preinitiation complex assembly; is a mitotic cell cycle process; part of mitotic DNA replication
Aspect: biological process
Evidence codes: IEA electronic annotation

Genes annotated directly (1):
- CDC45 (DNA replication initiation factor): acts upstream of or within, IEA
